Set: Colonic atresia
Species: Homo sapiens
Database: Enrichr library Rare Diseases AutoRIF ARCHS4 Predictions
Set type: genes associated with a disease
Resource: https://amp.pharm.mssm.edu/geneshot/

Genes (200):
ACTN1, ADM, AF196972.3, AF241726.2, AJAP1, ANXA5, AP004290.1, AP2M1, APLP2, APP, AQP1, ARHGAP10, ARHGEF37, ASAH1, ATP2B4, ATP6AP1, ATP6AP2, BDKRB2, BMAL1, C1orf198, CA12, CA3, CALU, CAPG, CAVIN1,
CAVIN3, CD248, CD63, CDC50A, CEACAM4, CEBPD, CGNL1, CHMP6, CHRM2, CKAP4, CLIC4, CLIP2, COL12A1, COL4A3, COL4A4, COL4A5, COL4A6, COL8A2, CRTAP, CSRNP1, CSRP1, CTB-179I1.1, CTNNA1, CTNNA3, CTNNB1,
CTSA, CTSF, DENND2B, DENND5A, DKK3, DPP7, DUSP10, ECM1, EFEMP2, EGLN3, EHD2, EMILIN1, EXT2, FBXL5, FGF7, FKBP9, FLRT3, FRY, FSTL1, FXYD5, GABARAPL1, GADL1, GAS6, GLIS1, GLUD1P3,
GNAI2, GPR108, GPX1, GRN, GSN, HEXA, HMG20B, IER3, IGFBP6, ILK, INPP5A, IRAG1, ITGA9, ITGB1, ITGB5, ITM2B, JCAD, KIF13A, KRT8P30, LAMB1, LAMB2, LAMP2, LAPTM4A, LCNL1, LMNA,
LMX1B, LPAR1, MAF1, MAGED1, MAGED2, MAPKAPK3, MCAM, MGARP, MGAT1, MICAL2, MLF2, MMP14, MRC2, MRGPRF, MXRA7, MYH8, MYL9, MYOC, MYOM1, NDNF, NFE2L2, NFKBIA, NID2, NR1D1, NTN1,
NUCB1, OGFRL1, P3H2, PAMR1, PARVA, PBXIP1, PDE6G, PDLIM7, PDZRN3, PGM5, PITX2, PLAU, PLD3, PLIN3, PLK5, PLXDC2, POU6F2, PPFIBP2, PPP1R15A, PREX2, PRKAR1A, PRNP, PSAP, PTGDR, PTGDS,
PTPRM, PTPRU, PTTG1IP, PXDC1, PXDN, PYDC1, RAB11B, RGL4, RNH1, RP1-7G5.5, RP11-242D8.3, RP11-343C2.11, RTL8C, RUSC2, SH3BP4, SLC20A2, SLC35F3, SLC39A13, SLC4A11, SLC4A4, SLIT2, SMPD1, SPART, SVIL, TCF21,
TECPR2, TIMP2, TMEM114, TMEM115, TMEM47, TMEM59, TMTC1, TNFRSF1A, TOM1, TRIM13, TRIOBP, TRPA1, TSC22D1, TSPAN4, TSPAN6, TSPO, TSR2, TWSG1, UBTD1, UQCRC1, VIM, WLS, WNT5B, ZFPL1, ZYX
